# Smc5-Smc6 complex

Organism: Mus musculus
Source: Gene Ontology annotations
Aspect: cellular component
Evidence codes: IBA biological aspect of ancestor; IDA direct assay; IEA electronic annotation; ISO sequence orthology; ISS sequence or structural similarity

A conserved complex that contains a heterodimer of SMC proteins (Smc5p and Smc6p, or homologs thereof) and several other proteins, and is involved in DNA repair and maintaining cell cycle arrest following DNA damage. In S. cerevisiae, this is an octameric complex called Mms21-Smc5-Smc6 complex, with at least five of its subunits conserved in fission yeast and humans.

Genes annotated directly (8):
- Nsmce1 (NSE1 homolog, SMC5-SMC6 complex component): part of, IDA (part of embryonic stem cell) PMID:26919979; IEA; ISS; IBA; 1 more
- Nsmce2 (NSE2/MMS21 homolog, SMC5-SMC6 complex SUMO ligase): part of, IEA; ISS; IBA; ISO
- Eid3 (EP300 interacting inhibitor of differentiation 3): part of, IEA; ISS; IBA; ISO
- Smc6 (structural maintenance of chromosomes 6): part of, IDA (part of embryonic stem cell) PMID:26919979; ISS; IBA; IEA; 1 more
- Nsmce3 (NSE3 homolog, SMC5-SMC6 complex component): part of, ISS; ISO
- Smc5 (structural maintenance of chromosomes 5): part of, IDA (part of embryonic stem cell) PMID:26919979; ISS; IBA; IEA; 1 more
- Nscme3l (NSE3 homolog, SMC5-SMC6 complex component like): part of, ISO
- Nsmce4a (NSE4 homolog A, SMC5-SMC6 complex component): part of, IEA; IBA; ISO

Identifier: GO:0030915
Parent terms: is a SUMO ligase complex; part of condensed chromosome
